neutrophil-mediated killing of gram-negative bacterium (GO:0070945)
Homo sapiens, miEAA, GO Annotations indirect mature

microRNAs (74):
hsa-miR-4797-5p hsa-miR-4740-3p hsa-miR-3692-3p hsa-miR-6812-3p hsa-miR-1260b hsa-miR-662 hsa-miR-7159-5p hsa-miR-4646-5p hsa-miR-1827 hsa-miR-505-3p hsa-miR-421 hsa-miR-3135b hsa-miR-485-5p hsa-miR-3192-5p hsa-miR-1260a hsa-miR-940 hsa-miR-4524b-3p hsa-miR-1224-3p hsa-miR-6884-5p hsa-miR-504-3p hsa-miR-6852-5p hsa-let-7b-5p hsa-miR-3655 hsa-miR-6832-3p hsa-miR-16-5p
hsa-miR-6893-5p hsa-miR-3614-5p hsa-miR-3925-3p hsa-miR-204-3p hsa-miR-4649-3p hsa-miR-122-5p hsa-miR-676-5p hsa-miR-6749-3p hsa-miR-7160-5p hsa-miR-6742-3p hsa-miR-1-3p hsa-miR-3929 hsa-miR-4768-3p hsa-miR-627-3p hsa-miR-6499-3p hsa-miR-1306-5p hsa-miR-619-5p hsa-miR-9-5p hsa-miR-423-3p hsa-miR-6783-3p hsa-miR-6771-5p hsa-miR-378g hsa-miR-6778-3p hsa-miR-1343-3p hsa-miR-34b-3p
hsa-miR-4279 hsa-miR-6506-5p hsa-miR-939-3p hsa-miR-4674 hsa-miR-660-3p hsa-miR-4314 hsa-miR-4722-5p hsa-miR-6747-3p hsa-miR-6818-3p hsa-miR-4430 hsa-miR-665 hsa-miR-4437 hsa-miR-25-5p hsa-miR-766-3p hsa-miR-1206 hsa-miR-532-3p hsa-miR-6746-5p hsa-miR-6500-3p hsa-miR-5698 hsa-miR-1976 hsa-miR-3652 hsa-miR-4478 hsa-miR-6808-5p hsa-miR-143-5p
